Organism: Caenorhabditis elegans
Source: Alliance of Genome Resources disease annotations
Evidence codes: IEA electronic annotation

Associated genes (1):
- frm-1 (Moesin/ezrin/radixin homolog 1): implicated via orthology, IEA based on EPB41L1 (Hsa)

Disease: autosomal dominant intellectual developmental disorder 11
An autosomal dominant intellectual developmental disorder that has material basis in an autosomal dominant mutation of the EPB41L1 gene on chromosome 20q11.23.
Identifier: DOID:0070041
Synonyms: autosomal dominant mental retardation 11; autosomal dominant non-syndromic intellectual disability 11; chromosome 20q11-q12 deletion syndrome; EPB41L1-RELATED CONDITION; INTELLECTUAL DISABILITY, AUTOSOMAL DOMINANT 11; MRD11
Parent terms: is a autosomal dominant intellectual developmental disorder
